MP_INCREASED_WIDTH_OF_HYPERTROPHIC_CHONDROCYTE_ZONE
Mus musculus, MSigDB 2026.2.Mm, Mammalian Phenotype Ontology

increased width of cartilage cell matrix layer

Exact source: MP:0003408

Members (39):
- Npr3 (natriuretic peptide receptor 3)
- Adam17 (a disintegrin and metallopeptidase domain 17)
- Acp5 (acid phosphatase 5, tartrate resistant)
- Smad3 (SMAD family member 3)
- Ccn2 (cellular communication network factor 2)
- Galns (galactosamine (N-acetyl)-6-sulfatase)
- Ror2 (receptor tyrosine kinase-like orphan receptor 2)
- Casr (calcium-sensing receptor)
- Fgf18 (fibroblast growth factor 18)
- Pitx1 (paired-like homeodomain transcription factor 1)
- Mmp13 (matrix metallopeptidase 13)
- Csf1 (colony stimulating factor 1 (macrophage))
- Smpd3 (sphingomyelin phosphodiesterase 3, neutral)
- Tcirg1 (T cell, immune regulator 1, ATPase, H+ transporting, lysosomal V0 protein A3)
- Foxc1 (forkhead box C1)
- Fgf21 (fibroblast growth factor 21)
- Fgfr3 (fibroblast growth factor receptor 3)
- Mitf (melanogenesis associated transcription factor)
- Adamts10 (ADAM metallopeptidase with thrombospondin type 1 motif 10)
- Hspg2 (perlecan (heparan sulfate proteoglycan 2))
- Pth (parathyroid hormone)
- Csf1r (colony stimulating factor 1 receptor)
- Ltbp3 (latent transforming growth factor beta binding protein 3)
- Mir140 (microRNA 140)
- Mmp9 (matrix metallopeptidase 9)
- Sox9 (SRY (sex determining region Y)-box 9)
- Socs2 (suppressor of cytokine signaling 2)
- Phex (phosphate regulating endopeptidase homolog, X-linked)
- Tnfsf11 (tumor necrosis factor (ligand) superfamily, member 11)
- Rgs10 (regulator of G-protein signalling 10)
- Col10a1 (collagen, type X, alpha 1)
- Pthlh (parathyroid hormone-like peptide)
- Asap1 (ArfGAP with SH3 domain, ankyrin repeat and PH domain1)
- Chd4 (chromodomain helicase DNA binding protein 4)
- Runx2 (runt related transcription factor 2)
- Mmp14 (matrix metallopeptidase 14 (membrane-inserted))
- Vdr (vitamin D (1,25-dihydroxyvitamin D3) receptor)
- Ifitm5 (interferon induced transmembrane protein 5)
- Flnb (filamin, beta)
